L-lysine N6-acetyltransferase activity, acting on acetyl phosphate as donor
Xenopus laevis, Gene Ontology annotations

Catalysis of the reaction: acetyl phosphate + L-lysine = phosphate + N6-acetyl-L-lysine.

Identifier: GO:0004468
Synonyms: lysine acetyltransferase activity; lysine N-acetyltransferase activity, acting on acetyl phosphate as donor
Parent terms: is a L-amino-acid N-acetyltransferase activity
Aspect: molecular function
Evidence codes: ISS sequence or structural similarity

Genes annotated directly (1):
- atat1.S (alpha tubulin acetyltransferase 1 S homeolog): enables, ISS
